Relations of Homo sapiens TMPRSS7 in curated interaction databases, through Pathway Commons

TMPRSS7 interacts with CUL4B (BioGRID) [PMID 28225217].